Organism: Homo sapiens
Source: Harmonizome dataset PhosphoSitePlus Phosphosite-Disease Associations
Set type: disease
Association: protein-disease associations where mutation of phosphosite on protein is implicated in disease
Measurement: association by literature curation

Genes (2):
HDAC5, MYBPC3

Gene set: cardiomyopathy
A group of diseases in which the dominant feature is the involvement of the CARDIAC MUSCLE itself. Cardiomyopathies are classified according to their predominant pathophysiological features (DILATED CARDIOMYOPATHY; HYPERTROPHIC CARDIOMYOPATHY; RESTRICTIVE CARDIOMYOPATHY) or their etiological/pathological factors (CARDIOMYOPATHY, ALCOHOLIC; ENDOCARDIAL FIBROELASTOSIS).. A disease of the heart muscle or myocardium proper. Cardiomyopathies may be classified as either primary or secondary, on the basis of etiology, or on the pathophysiology of the lesion: hypertrophic, dilated, or restrictive. (Experimental Factor Ontology, EFO_0000318)
